Organism: Homo sapiens
Source: ChEA3, ReMap ChIP-seq library
Content: genes near the strongest ChIP-seq peaks of the factor, merged over experiments

Putative targets (1454):
MT-TR, MT-ND4L, MT-ND3, MT-TG, MT-ND4, MT-CO3, MT-TH, MT-TS2, MT-TL2, MT-ND5, MT-ATP6, MT-ATP8, MT-TK, MT-CO2, MT-TD, MT-TS1, MT-CO1, MT-TY, MT-TC, MT-TN, MT-TA, MT-TW, MT-ND2, MT-TM, MT-TQ,
MT-TI, MT-ND6, MT-TE, MT-CYB, MT-ND1, MT-TL1, MT-TT, MT-TP, MT-RNR2, MT-TV, MT-RNR1, MT-TF, UBC, MIR5188, MALAT1, MIR4530, PER1, PLEKHG2, ZFP36, DDIT4, MIR6883, DDIT4-AS1, VAMP2, NEAT1, MIR21,
RNU6-450P, DUSP1, SNORD118, TMEM107, FKBP5, ZMYND8, TRIM7, RN7SL636P, BORCS6, LINC01714, CIRBP, LINC01962, RNU6-927P, HES7, MIDN, ID1, RNU1-7P, H3C2, MIR3193, H2AC4, TRIM41, MIR4638, MIR612, ARMC12, H4C8,
MED29, PAF1, H4C2, LINC02288, ALOXE3, HMGN4, AURKB, CIRBP-AS1, TNS3, H2BC3, H3C3, LINC01970, BCL3, LAMA5, ATP5F1D, KRT7-AS, MIR661, KRT7, CSNK1D, KRT86, RPS16, RNU6-384P, LINC00324, SUPT5H, ZBTB7B,
H4C1, KLF9, DLGAP1-AS2, IRF2BPL, H3C1, HEXIM2, ABALON, FTH1, H1-2, CASC19, KRT18, MIR8085, FAM174C, LAMA5-AS1, HEXIM1, ANXA2, CBARP, MIR5684, KRT8, MIR6775, DCST2, DCST1, RNU7-195P, SERPINE1, LTBR,
MIR4492, RN7SL391P, JUNB, HJV, KLF6, TXNIP, SULT2B1, TSKU, AHNAK, PPP1R15B, MIR23A, TNS4, UPK2, MIR27A, RNU6-993P, RNU6-952P, MIR24-2, LINC00963, BCL2L1, TNFRSF1A, BIRC3, BCL9L, MIR4505, HM13-AS1, MICAL2,
H1-1, ERCC1, JUP, CAPN2, LINC01270, SCNN1A, EEF2K, ACTB, RN7SL600P, LENEP, DENND3, RN7SL473P, FOSB, DLGAP1-AS1, GABARAP, RN7SL346P, TM4SF1, TM4SF1-AS1, HS1BP3-IT1, PHF23, LINC00592, LINC02874, NIBAN2, TGM2, ELP5,
CD151, METRN, LINC00880, CTDNEP1, SEMA4B, ANTKMT, PLEC, DCST1-AS1, ADAMTSL4-AS1, SCYL1, LINC01348, S100A10, NANOS3, GASAL1, IL1R1, TRABD2A, C11orf86, SLC2A1-DT, PPM1N, CRACR2B, PC, SLC2A1, TMSB10, DVL2, LINC01271,
MAFK, PLCD3, RN7SL251P, SLC38A2, GPRC5A, HAGHL, CCDC78, ACBD4, MIR29B1, CCR7, MCL1, BHLHE40-AS1, RPS21, MIR3188, MTHFD2L, FBXL16, MIR6747, POLR2L, JUND, TSPAN4, EDN2, MIR29A, BHLHE40, HSPB1, MIR6088,
ADAM15, FLAD1, H2BC10, PXN, SERTAD1, PNPLA2, ADRA1B, LASP1, FRMD8, KCTD2, AP2S1, SOCS3, RN7SL688P, PIM3, GADD45B, DRC10, TPCN1, SLCO4A1, RNU6-362P, HCG11, H3C8, LINC01447, RTN2, KYAT1, LINC02015,
LRRC8A, CLDN7, RN7SL706P, CIAO3, ELF3-AS1, MIR6821, MRPL58, PTP4A2, CCDC9, H2BC12, LINC01303, H2AC12, PRDX2, MIR3143, PDLIM1, NR1D1, EEF1G, ARRB1, MIR3619, IRF2BP2, BEST1, TLCD1, NDST1-AS1, IER2, NDST1,
STX10, H4C9, LINC02205, ANGPTL4, NEK8, ANKRD40, MIR6787, MDS2, RNASE11, RN7SL22P, STAC2, MIR4258, RNU7-1, JRK, NUAK2, MIDEAS, C12orf57, SLC16A3, VASP, CA9, ABHD2, CKS1B, BBC3, YWHAQ, CHASERR,
SHC1, HNRNPL, CCDC106, ASCC1, SLC25A45, LINC00322, SERTAD3, SNORD4B, MIR4450, LINC02453, PTPN6, SNORD42A, H2AC11, SNORD96A, ARHGEF39, CHD2, ID3, ELF3, H2BC11, MLPH, PLK3, GSN-AS1, FOXO3, IQCN, DYNLT4,
SMAD3, DEPP1, RNU1-38P, MIR4257, SNORD4A, CCDC107, ETS2, USP3, BTBD19, GDF15, MLXIP, ZNF581, MIR324, MED24, WDR24, ZNF580, RN7SL573P, RNU4-2, SNORD95, ANAPC16, ZNF213-AS1, MIR1204, TRAF4, CXCL2, PKD1L1-AS1,
SNORA52, RHOF, SACK1C, RHOB, THRA, RNU4-1, KLHDC4, LINC02289, ZFP36L1, MIR3175, U2AF2, BEST2, NFKBIA, PHYHD1, LINC01089, H4C11, CCDC57, FBXL18, RPL19, LINC00881, MIR3190, SNORD42B, SETD1B, P3H4, MIR3189,
PVT1, FKBP10, PSCA, RNU6-15P, MIR1208, MYOF, H2AC14, H2BC14, DNAJC5B, INAFM1, ZMIZ1, H3C10, KRT80, MIR326, RNU6-502P, ADAMTSL4, EFNA2, RNASEH2A, DPP9, MIR6732, HM13, TRNP1, PIDD1, RNU6-1248P, BFSP1,
RPLP2, RPL23A, EFNA4, H2AC13, IGFL2-AS1, PRX, H2BC13, CDC42EP4, DSTN, SNHG25, XBP1, ATP5PD, SNORD104, CCN5, THOC6, CACNB1, SNORA50C, HCFC1R1, CSRNP1, MEF2D, PDCD4, C11orf91, RARA-AS1, MKNK2, ZMIZ1-AS1,
ERRFI1, PDCD4-AS1, ACTN4, AP1S1, H4C12, CLDN6, TRIM55, CBLC, RNU5B-1, MARCHF10, LINC01730, LINC02354, RAB34, PARP16, RN7SL121P, PLEKHG6, ITGB1-DT, SNORD83B, JMJD8, SACK1C-AS1, MT2A, TECR, DLG4, EIF6, RNU5A-1,
CYC1, C19orf33, ERN1, C5AR1, ZNF213, ZC3H12A, RNA5SP40, LITATS1, S100A2, RNA5SP45, SNORD22, TNFRSF12A, SNORD30, SLC1A5, SNORD28, SNHG1, SNORD27, SNORD25, SLC3A2, SNORD26, S100A3, KLHL38, ZBTB35, S100A4, SCHIP1,
HSD17B1, CIC, MIR6740, PARD6B, PLXNB2, ANKRD33B, SNORD83A, MAF1, ATN1, GPAA1, PDXK, ZNF784, PTPRJ, HDAC5, NAV2-AS3, ECH1, ZNF341, HDAC7, STX1A, WDR74, RNU2-2, CUEDC1, MYEOV, FTL, CCDC80,
MIR6811, RN7SL236P, MOGS, RN7SL2, PPP1R35, CD7, MRPS23, LINC01655, TPM2, AMPD3, MIR6847, FSCN1, OR6S1, LINC00525, MIR4284, MSLN, ITGB1, F2RL1, LINC00689, PIEZO1, MRPL53, EXOSC4, CHTOP, RNU6-588P, GRINA,
RACK1, STUB1, NT5DC3, SH2D6, FAM174B, RNU6-2, MIR6827, NFIC, LINC01775, SNORD32A, SNORD33, SNORD34, SNORD35A, TMEM259, DHRS3, S100A5, RPL13A, MDM4, MIR200CHG, PDK4, BAIAP2, CAPG, BEST4, CBX4, STAT3,
ABCC3, MIR5581, RNU6-131P, MIR200C, CDKN1A, BAIAP2-DT, KAT8, TFEB, PLLP, S100A13, LINC01460, NAGLU, RNU6-1304P, MAT2A, ALDH3A1, LINC00887, MIR141, CNN2, ADM, DDX47, TAGLN2, LINC01819, MIRLET7A3, PANDAR, PYGO2,
MIR4316, MMP24OS, LINC02547, BTG2-DT, BTG2, FOSL1, WBP1, MRPL24, MIR7850, ANXA2R, ZNF217, H2BC15, TXNRD1, DNAJB12, RNU1-108P, CLCF1, MIR6822, RPS11, CLDN9, PRCD, LINC01977, RNU7-45P, RN7SL131P, CDR2L, ACADVL,
WDR97, MIR619, RNU6-392P, GSG1, MIR4653, SLC3A1, INTS1, ARHGDIA, PPP1R13L, RNU6-1079P, TNRC18, WEE1, H2AC15, POLR1G, TRIB1, SHARPIN, ULK1, SIRT4, PXMP4, SLC7A5, RPL23, MIR92B, S100A1, MIR4999, MIR4763,
LY6K, MUC1, RNU6-403P, RIPOR3, RNA5SP124, GALK1, MIRLET7B, C1QTNF1, TMEM88, C1QTNF1-AS1, LINC00184, KANK3, RN7SL328P, MIR4754, MCM7, RNU5A-8P, INO80B-WBP1, AP4M1, ARMC7, RNU5E-6P, INO80B, SNORD35B, KDM6B, ERF, SIT1,
RPS5, RAB11B, SLC48A1, LINC02875, CFLAR, HSPG2, TBX2-AS1, AP5S1, TUBA4A, S100A6, PLD1, SNORD43, MIR3163, HROB, COA7, MIR4740, RNU6-157P, ARRDC2, GYS1, C1orf116, SLC16A5, CCDC85B, RUVBL2, MIR4738, MIR6516,
PRCC, CXXC5-AS1, SDC4, LRRC25, UNK, SCARNA16, SNORA57, CSKMT, MIR181C, PEDS1, PIK3C2B, C11orf98, PEDS1-UBE2V1, RHBDL1, LINC00886, DNAJB2, COASY, IP6K3, EFNA1, SNX33, RAB11B-AS1, LINC01554, FOS, LINC00111, TRIB3,
SNORA21, ZCWPW1, MIR181D, BCKDK, IMP3, CYB5D1, P4HB, PLA2G6, CNPY4, TOB1, PTGES, MEPCE, BTBD2, EHF, BAHCC1, TAF6, SCARNA12, MPRIP, PYGB, SLC50A1, WDR38, PELATON, RN7SKP69, H2BC4, LINC01843,
H2AC6, FIBP, SLC2A4, TERF2, RNVU1-6, SMAD7, PFKFB2, MIR6784, RNU1-133P, MAFF, RNU7-181P, TUT1, PHLDA3, JADE2, MIR5194, LINC01484, CLIP1-AS1, SNORD124, PGS1, SPACDR, RTN4, TOB1-AS1, SNORA48, IER5, MT1E,
EIF4A1, H3-3B, MIR6884, RN7SL862P, FLT3LG, RNF225, RPL3, UQCC3, TMPO, ZNF837, CYRIB, MIR378G, CXXC5, SNORD10, EPHA2, MIR4472-2, FLNB, RNF215, RNU6-710P, LINC01719, RNU6-564P, LINC01485, SNORA67, LIFR, BAX,
LINC01354, CD68, MIR150, ARID1A, MIR6730, TMEM184A, SLC39A13, GAPDH, LCN12, SGCA, SBF2, TTC31, SLC6A6, LINC01353, PTPN14, UQCRHL, H4C5, AGBL5-AS1, JAK1, LBHD1, RN7SL541P, H2AC7, ABCA7, H2BC7, H2BC5,
SLC22A5, MIR3936HG, C8G, LMNA, CCDC142, COQ8B, CSF3, COX4I2, EFNA3, NOP53, FBXW5, EHD2, MTX1, SNORA21B, H3C4, TMEM72-AS1, ITPKC, INTS5, THBS3, ZNF22, TBX2, RNU6-968P, MIR3936, RN7SL265P, RNU6-471P,
SAE1, GIPC1, SPC24, CALM2, ZC3H4, TMPO-AS1, ISG20L2, H2AC21, BOLA1, LUC7L3, LINC02692, ZFP36L2, TUBA4B, MIR106B, SMOX, LINC01836, PRR34, RASSF4, ADNP-AS1, MIR93, LINC01816, ADNP, H1-4, RPL26L1, MIRLET7BHG,
TMEM78, BICDL2, METTL25B, MIR25, PRR34-AS1, PLEKHF2, H2AC20, HSP90AB1, MTFP1, TRIM35, PTK2B, ZNF22-AS1, B4GALT1-AS1, LINC02029, PDE6A, PHB2, YIF1B, TRAF1, HES1, LINC02560, H2BC21, MEX3A, LINC01126, COL4A2-AS1, RNU6-304P,
LGI3, EMG1, SFTPC, GET3, ARF6, B4GALT1, ENO2, MIR662, RNF126, TBC1D22A, TPX2, SCARB1, OLMALINC, SNHG20, SEC14L1, LIF-AS1, TRIM47, CLIP1, CDC25B, S100A16, ENO1, MIR639, CENPB, RNU5D-1, H2BC8,
DPM3, CREB3L2, H2AC8, DUSP5, ENO1-AS1, BICDL3P, DNAJB1, SNORA24B, MPDU1, ZNF584, RPL35, TRIM56, AMIGO2, SERPINB1, DOCK5, SNORD38A, RN7SL619P, ARPC5L, ITGA5, LSM4, LINC01991, ABLIM3, AKR1D1, BMP1, RHOT2,
TMEM245, RAD23A, HIC1, LMNB2, LINC01273, LURAP1L-AS1, RNU6-497P, NHERF2, SPG7, RNU6-487P, PCED1B, IMPA2, LINC02038, CYGB, PROCA1, RNF224, SLC34A3, TUBB4B, LINC02099, GPR4, OPA3, KRTCAP2, CRTC1, RIN1, LINC00589,
MIR4647, ATOH8, RNU7-107P, ANKRD11, PFN1, PRR19, TRIM46, SLC25A25, NAIF1, PFAS, RNU1-52P, ALDH3B1, ENO3, SNORD46, RNA5SP89, ODC1, ITGA3, S100A14, CREB3L4, ITPRIP, MIR212, UBALD2, TENT5B, CYSRT1, RHPN2,
IGFBP4, MIR132, ITGB6, SLC39A1, MIR193A, SNORD55, PPP1R37, CD55, RNU6-456P, COPS6, H4C4, CHMP1B, VTRNA1-1, IQGAP1, RNU7-103P, SNORA80B, SYS1, RNU6-1324P, CRIP1, CTC1, PBXIP1, MBLAC1, SLC26A9, KCNK6, BRMS1,
DKK3, NCOR2, CHMP1B-AS1, TRIR, VGF, BMF-AS1, RPS2, KRT81, SNHG9, LINC01220, PGC, KYNU, AMOTL2, SNORA78, TNNI2, PPP1R3C, CD72, STX5, C19orf73, STOM, ZBTB38, GNLY, PPFIA3, EZR, RNF157,
SLC20A1, RNU6-740P, FOSL2, EZR-AS1, RPS8, GEMIN7-AS1, SNORA64, RNF151, TMEM150A, RNU2-4P, RNF208, FCGRT, RNU6-1243P, THRAP3, PKP1, TMEM212, SNORA10, LINC00910, USP39, PAFAH1B3, MCFD2, CDT1, TRAPPC9, UBXN1, MYADM,
JTB, CD79A, ERGIC1, RECQL5, CRIP2, TBL3, SNORD3J, MIR4680, MIR7848, WWC3, RN7SL672P, ZC3H10, SAP30BP, MIR6797, POLR3GL, AFF1, ESYT1, RNVU1-34, CT62, KRT19, B4GAT1, ANKRD34A, CMIP, RNU6-406P, HNRNPF,
H3C6, MIR2117, MIR2117HG, MLX, LITAF, E4F1, ABHD11, RN7SKP239, PUS1, SLC35B2, BASP1-AS1, SYS1-DBNDD2, RNU5F-1, MIR6515, ARRB2, ANKRD1, SYT8, RNU6ATAC18P, CHMP2A, DYNLL1, SRSF9, LINC01132, SNAPIN, GANAB, RPL41,
EDN1, MIR4645, PLIN3, MSL1, FSTL3, SRSF10, ESYT2, VPS37B, GLB1L, MT1M, TSC2, STK16, CLEC16A, MIR4648, TSC22D4, LUC7L2, PAK4, FMC1-LUC7L2, MIR4487, LINC00899, SNHG16, CALR, VKORC1, CCNL1, UBE2M,
KCMF1, GADD45GIP1, NTHL1, MZF1-AS1, AMN1, CIMIP2A, HSPA6, VTRNA1-2, ZNHIT2, ACTG1, ATG101, NRSN2-AS1, RNU6ATAC7P, GSK3A, RN7SL3, RN7SL219P, MIR6737, CANT1, PRDM1, RARA, ILF2, RNU6-1093P, SMARCD2, RNU6-227P, PGP,
KIF2C, CFAP45, PRRC2B, TGFBI, TFAP4, RAPGEF1, TM7SF2, PTGDS, RNU6-919P, NEK6, MIR4259, EIF1, FMC1, MIR4758, GSR, C2orf68, NDUFB10, BAG3, LIN7B, LINC01910, SENP3-EIF4A1, EPB41L1, RNF181, TRAF2, HOGA1,
BCAS4, ZNF865, H2AC17, H3C12, TEDC1, H2BC17, MIR4669, MYPN, DHCR24, AGBL5-IT1, ARL5C, RN7SL215P, MNT, NRSN2, RNU6-1238P, GPATCH1, MIR4479, RNU6-1137P, GLRX, IL6R-AS1, NPW, CSRP1, ZNF598, BLOC1S4, STPG3,
LINC02026, ITGB5-AS1, RN7SL704P, RNA5SP429, RPEL1, OVCA2, GRHL2, REEP4, SLC25A11, F3, RN7SL499P, CCDC33, MIR6807, LINC02213, SNN, FADS1, ZDHHC7, C11orf68, SPACA4, ZFYVE27, MARVELD1, SENP3, MCRIP2, NEMF, PTPN1,
STPG3-AS1, DRAP1, METTL26, RNF167, KRT15, WDR90, SPEF1, VAMP5, LRRC23, PTPRJ-AS1, LRP3, FLYWCH2, SNORD1C, RNU12, C10orf62, HAPLN2, NELFB, VDAC2, C5AR2, BRICD5, ARHGEF1, EHD1, MIR6076, LINC00607, GRIN3B,
RNU4ATAC15P, MIR589, NARF, NYAP1, SPAAR, RINL, IER3, UNC93B1, MATCAP1, NOXO1, GFER, TRIM28, CDH1, ARL4D, RNU2-52P, COL18A1-AS1, TNPO2, MIR6854, POLDIP3, ANKRD2, RNU6-1255P, RAPGEF3, BIRC2, FIZ1, MRPL49,
CBX8, MIR1293, TAPBPL, RN7SL353P, CD27-AS1, RN7SL525P, IER3-AS1, NR4A1, HFE, RNU6-195P, JAGN1, ANPEP, CATSPERG, ANAPC11, TK1, FLOT1, RAB13, FAU, AFMID, H2BC6, RNU7-26P, PRSS8, PLXDC1, ZNF385A, RNU6-1088P,
DEXI, LINC01154, CTSW, ST3GAL1, NQO1, MIR1180, ALYREF, POLD4, LINC00513, H1-3, TPI1, RPL3L, ITPRIPL2, ZNF524, MIR26B, CRISPLD2, LINC02137, CPNE7, LSP1, ATP5MGL, PXN-AS1, RPLP0, PPP1R9B, NARF-IT1, SPINK4,
FSCN2, CTDSP1, RNU1-88P, CRTC2, MIR1908, MT1A, IL6R, SPSB2, PRR15L, MAP1LC3B, MRFAP1L1, H2BC9, RNU6-242P, SLCO4A1-AS1, HRCT1, RNU6-481P, FGF22, PRR13, UBALD1, VAMP1, PDE4A, CACNG6, GPER1, ECE1, DAW1,
LINC02004, MIR5094, LACTB, SPRYD3, FOXK2, NDOR1, RPS19, TMEM203, CCDC85C, LEKR1, OPLAH, RNF145, MRPL33, RNU6-951P, CARD10, METTL27, LINC02385, CASTOR1, LINC00570, DDA1, H1-5, AGBL5, SAT1, PMAIP1, TGFB1,
UBXN8, PSAP, RN7SKP133, PSMC3, ABHD8, MGRN1, CCDC97, MYH9, PLAU, ATP9A, RNU4-47P, MARK4, FBXO31, LINC02580, GEMIN7, ST6GALNAC1, H3C7, HGH1, MIR6131, SPAG7, CCDC159, NFE2L1, CEACAM16, MIR3978, H3C11,
ROPN1L, TPM1-AS, HID1, TMEM91, TPRN, RNA5SP449, H2AC16, MIR1181, FAAP100, MARCHF9, MEAF6, SYNGR3, ZNF3, ARHGAP12, FARSA, PELP1, TNFSF13, SLC33A2, EXOC3L1, SYT12, H4C3, H4C13, SLC26A2, RAB3D, HERPUD1,
DNMBP, MIR6757, MIR5191, BLVRB, TMEM205, ITGB4, OGFOD2, BCAT2, TMSB4X, LINC01754, A4GALT, SACK1E, IL17RE, CAV1, RNU6-563P, SPHK2, RPL18, CDK4, ZMAT2, CYB5R3, MIR4714, DNASE1L2, BCYRN1, NARF-AS1, HPD,
EXOC3L4, HGD, TNIP1, MAPK11

Transcription factor: NR3C1 (nuclear receptor subfamily 3 group C member 1)
